microRNA set: G protein-coupled UTP receptor activity (GO:0045030)
Species: Homo sapiens
Database: miEAA, GO Annotations indirect mature

microRNAs (23):
hsa-miR-1288-3p, hsa-miR-6760-3p, hsa-miR-4740-5p, hsa-miR-6511b-3p, hsa-miR-4515, hsa-miR-216b-5p, hsa-miR-3120-5p, hsa-miR-4298, hsa-miR-412-3p, hsa-miR-6511a-3p, hsa-miR-6793-3p, hsa-miR-1269b, hsa-miR-26b-5p, hsa-miR-4520-3p, hsa-miR-335-5p, hsa-miR-6754-3p, hsa-miR-1269a, hsa-miR-765, hsa-miR-1229-3p, hsa-miR-6784-3p, hsa-miR-4433b-3p, hsa-miR-6802-3p, hsa-miR-6862-3p
